Organism: Homo sapiens
Source: Human Reference Atlas ASCT+B tables
Organ: fallopian tube
References: PMID:25994820

Protein markers (3):
THY1, ENG, NT5E

Cell type: fibroblast-mesenchymal cell, fallopian tube
Located in: lamina propria of Fallopian tube intramural segment; lamina propria of Fallopian tube isthmus; lamina propria Fallopian tube ampulla; lamina propria of Fallopian tube infundibulum; lamina propria of Fallopian tube fimbria
